# transport vesicle

Organism: Caenorhabditis elegans
Source: Gene Ontology annotations
Aspect: cellular component
Evidence codes: IBA biological aspect of ancestor; IDA direct assay; IEA electronic annotation

Any of the vesicles of the constitutive secretory pathway, which carry cargo from the endoplasmic reticulum to the Golgi, between Golgi cisternae, from the Golgi to the ER (retrograde transport) or to destinations within or outside the cell.

Genes annotated directly (6):
- cav-1 (Caveolin;Caveolin-1): located in, IDA PMID:16672374
- mutd-1 (Biogenesis of lysosome-related organelles complex 1 subunit 5): located in, IEA
- nrsn-1 (uncharacterized protein): is active in, IBA | located in, IEA
- rab-11.1 (Ras-related protein rab-11.1): located in, IEA
- rab-6.1 (Ras-related protein rab-6.1): located in, IEA
- rab-8 (Ras-related protein Rab-8A): located in, IDA (part of sensory neuron; part of neuronal cell body; part of sensory neuron; part of dendrite) PMID:20980383

Further genes annotated to more specific terms (78):
- aex-1 (C2 domain-containing protein aex-1)
- aex-6 (small monomeric GTPase)
- apb-1 (AP complex subunit beta)
- apg-1 (AP-1 complex subunit gamma)
- apm-1 (MHD domain-containing protein)
- aps-1 (AP complex subunit sigma)
- arl-8 (ADP-ribosylation factor-like protein 8B)
- C18B2.5 (G domain-containing protein)
- cat-1 (Major facilitator superfamily (MFS) profile domain-containing protein)
- chc-1 (putative clathrin heavy chain 1)
- cho-1 (High-affinity choline transporter 1)
- cla-1 (Protein clarinet)
- clic-1 (Clathrin light chain)
- DH11.5 (C2 domain-containing protein)
- dop-3 (Dopamine receptor 3)
- dpy-23 (AP-2 complex subunit mu)
- eat-4 (Major facilitator superfamily (MFS) profile domain-containing protein;putative vesicular glutamate transporter eat-4)
- flwr-1 (Calcium channel flower)
- gopc-1 (Golgi-associated PDZ and coiled-coil motif-containing protein)
- ida-1 (Receptor-type tyrosine-protein phosphatase-like ida-1)
- lgc-46 (putative ligand-gated ion channel 46)
- lin-10 (Protein lin-10)
- lnp-1 (Endoplasmic reticulum junction formation protein lunapark;Endoplasmic reticulum junction formation protein lunapark-1)
- mctp-1 (C2 domain-containing protein)
- memb-1 (Golgi SNAP receptor complex member 2 homolog memb-1)
- memb-2 (Golgi SNAP receptor complex member 2)
- mfsd-6 (Major facilitator superfamily associated domain-containing protein)
- npp-20 (Protein SEC13 homolog)
- odr-4 (Odorant response abnormal protein 4)
- R07E5.19 (Vacuolar ATPase assembly integral membrane protein VMA21 homolog)
- rab-3 (Ras-related protein Rab-3)
- rabr-1 (RAB family)
- rbf-1 (Rabphilin-1)
- sam-4 (BLOC-1-related complex subunit 5)
- sar-1 (Small COPII coat GTPase SAR1)
- scp-1 (Sterol regulatory element-binding protein cleavage-activating protein;WD_REPEATS_REGION domain-containing protein)
- sec-16A.1 (Protein transport protein sec-16A.1)
- sec-16A.2 (Protein transport protein sec16)
- sec-22 (Vesicle-trafficking protein SEC22b)
- sec-23 (Protein transport protein SEC23)
- sec-24.1 (Protein transport protein Sec24C)
- sec-24.2 (uncharacterized protein)
- sec-31 (WD_REPEATS_REGION domain-containing protein)
- sel-9 (Suppressor/enhancer of lin-12 protein 9)
- slc-17.1 (Sialin)
- slc-30A5 (Proton-coupled zinc antiporter SLC30A5)
- snb-1 (Synaptobrevin-1)
- sng-1 (Synaptogyrin homolog 1)
- snn-1 (ATP-grasp domain-containing protein)
- snpn-1 (SNAPIN protein homolog)
- snt-1 (C2 domain-containing protein;Synaptotagmin-1)
- snt-2 (Synaptotagmin 2)
- snt-3 (C2 domain-containing protein)
- snt-4 (C2 domain-containing protein)
- snt-5 (C2 domain-containing protein)
- snt-6 (C2 domain-containing protein)
- snt-7 (C2 domain-containing protein)
- sph-1 (MARVEL domain-containing protein)
- sue-1 (C2 domain-containing protein)
- sup-1 (Protein SUP-1)
- syx-17 (t-SNARE coiled-coil homology domain-containing protein)
- syx-7 (t-SNARE coiled-coil homology domain-containing protein)
- T27E4.1 (C2 domain-containing protein)
- unc-101 (AP-1 complex subunit mu-1-I;MHD domain-containing protein)
- unc-11 (Phosphatidylinositol-binding clathrin assembly protein unc-11)
- unc-13 (Phorbol ester/diacylglycerol-binding protein unc-13;Protein kinase C)
- unc-17 (Vesicular acetylcholine transporter unc-17)
- unc-26 (Synaptojanin)
- unc-41 (Putative stoned B-like protein)
- unc-47 (Vesicular GABA transporter)
- unc-57 (Endophilin-A homolog)
- uso-1 (Uso1_p115_head domain-containing protein)
- vglu-2 (Major facilitator superfamily (MFS) profile domain-containing protein)
- vglu-3 (putative vesicular glutamate transporter vglu-3)
- vha-5 (V-type proton ATPase 116 kDa subunit a 2)
- vti-1 (t-SNARE coiled-coil homology domain-containing protein)
- Y45G5AM.9 (Aftiphilin clathrin-binding box domain-containing protein;Clathrin_bdg domain-containing protein;Transcription factor)
- Y57G11C.22 (PRKCA-binding protein)

Identifier: GO:0030133
Synonyms: constitutive secretory pathway transport vesicle
Parent terms: is a cytoplasmic vesicle; part of endomembrane system
Child terms with annotated genes: trans-Golgi network transport vesicle (14); transport vesicle membrane (47); exocytic vesicle (49)
